Organism: Homo sapiens
Source: miEAA, miRPathDB GO Biological process mature

microRNAs (77):
- hsa-miR-574-3p
- hsa-miR-16-1-3p
- hsa-miR-4428
- hsa-miR-212-3p
- hsa-miR-155-5p
- hsa-miR-196b-5p
- hsa-miR-185-5p
- hsa-miR-182-5p
- hsa-miR-17-5p
- hsa-miR-363-3p
- hsa-miR-96-5p
- hsa-miR-200c-3p
- hsa-miR-15b-5p
- hsa-miR-152-3p
- hsa-miR-26b-5p
- hsa-miR-25-3p
- hsa-miR-3191-5p
- hsa-miR-15a-5p
- hsa-miR-30a-3p
- hsa-miR-133a-3p
- hsa-miR-106a-5p
- hsa-miR-141-3p
- hsa-miR-376c-3p
- hsa-miR-19a-3p
- hsa-miR-27a-5p
- hsa-miR-181b-5p
- hsa-miR-24-3p
- hsa-miR-367-3p
- hsa-miR-223-3p
- hsa-miR-215-5p
- hsa-let-7b-5p
- hsa-miR-193b-3p
- hsa-miR-92b-3p
- hsa-miR-519c-3p
- hsa-miR-6838-5p
- hsa-miR-422a
- hsa-miR-106b-5p
- hsa-miR-98-5p
- hsa-miR-148a-3p
- hsa-miR-497-5p
- hsa-miR-146a-5p
- hsa-miR-133b
- hsa-miR-192-5p
- hsa-miR-125b-5p
- hsa-miR-30c-5p
- hsa-miR-34a-5p
- hsa-miR-424-5p
- hsa-miR-615-3p
- hsa-miR-92a-3p
- hsa-miR-6872-5p
- hsa-miR-195-5p
- hsa-miR-154-5p
- hsa-miR-200b-3p
- hsa-miR-4465
- hsa-let-7a-5p
- hsa-miR-519b-3p
- hsa-miR-202-3p
- hsa-miR-29b-3p
- hsa-miR-519a-3p
- hsa-miR-26a-5p
- hsa-miR-200a-3p
- hsa-miR-34c-5p
- hsa-miR-125a-5p
- hsa-miR-1297
- hsa-miR-138-5p
- hsa-miR-935
- hsa-miR-503-5p
- hsa-miR-145-5p
- hsa-miR-100-5p
- hsa-miR-29a-3p
- hsa-miR-449a
- hsa-miR-199a-5p
- hsa-miR-27a-3p
- hsa-miR-191-5p
- hsa-miR-20a-5p
- hsa-miR-429
- hsa-miR-196a-5p

microRNA set: positive regulation of cell cycle process
